Organism: Homo sapiens
Source: ChEA3 tissue library, upper GI
Content: genes co-expressed with the factor in samples of this tissue

Co-expressed genes (300):
NEFH, PLA2G2A, EIF5A2P1, CD72, METTL15P3, CH507-152C13.4, RPL31P7, RP11-77G22.2, CTD-2375G15.1, ZFRP1, RPL7AP15, RP11-192C21.1, SPDYE4, GOLGA8UP, THAP5P1, RP11-632K20.7, RPL31P35, PCDHB6, RPL23AP15, RPL13AP23, RP5-867C24.1, IGSF5, NPM1P27, RP11-319C21.1, CWC27,
TUBGCP3, OMD, PLPP5, AC130464.1, XIAP, LCE2B, OR7E154P, CCNB2P1, AC011043.2, AC011841.1, CAV3, RP11-196I18.3, C5orf22, ASPA, BCL7A, AC007969.5, RSL24D1P8, AK4P1, SALL4P5, TMEM135, MALRD1, RP1-101G11.2, RP4-764D2.1, RP1-303A1.1, HOMER3,
ZNF398, AL356053.1, RP11-64K12.1, FAM24B, CTD-2083E4.5, SEC63P1, RP11-314A20.1, ARMC7, ZBTB34, L1TD1, MAP1LC3B2, ANKRD50, PDE6A, PEX10, PKD1P6, RP11-641C17.2, PCMTD1, ZG16B, AC108059.2, RP11-686D22.3, RP11-40B20.1, ZNG1B, RP11-255B23.1, RPS8P10, SLC2A13,
RP11-983G14.3, ATXN7L2, RP11-411B6.6, EFCAB13, RPL21P17, ADAT3, TBC1D19, CHIT1, TERB2, RP11-777F6.3, C1orf162, EIF1AXP1, SIPA1L2, SLC9A7P1, DISC1, HRC, ARL17A, RPSAP53, MAGEA10, HMGB1P5, RPL21P134, PABIR1, CYS1, LRFN3, MTHFD1L,
FOXJ3, ALG10B, CEP44, NAP1L1P3, PARG, WI2-89927D4.1, RP11-79D8.2, TMED11P, ERVMER34-1, PCDHB13, RHOBTB1, TADA2B, C5, RP11-777B9.4, AC140076.1, RPL13A, GLI2, SOWAHC, FIZ1, NOX3, HAUS5, NBPF2P, C8orf88, AGAP10P, RP11-706O15.8,
MED4, GOLGA2P5, RP11-15E18.5, OTUD5, CAMK2G, H3P4, RP11-512F24.1, AP000866.1, RP11-84H6.1, SDF2, RP13-608F4.5, RPSAP13, LIX1L, AC019050.1, CIBAR1, L3MBTL3, RPS15AP10, IWS1, CPLX4, GTPBP10, RPL17P44, IPO11, NIN, NSL1, SETP12,
RP11-14C10.2, WIPI2, RP11-321N4.5, ULK2, GPAA1P2, RASGEF1B, COX7B2, TNNI3K, EFNB1, ZNF385B, EEF1GP2, OCRL, BEST2, HS6ST2, SPDYE1, GSKIP, PCDHB19P, HOXB6, FAM153CP, DHX36, CRAMP1, ZMYM6, MRPL44, RPL22P22, TAS2R18P,
AC009133.22, RP11-388B24.4, RPL23AP61, CYP4F12, LIN9, MSS51, B3GLCT, AL031664.1, GINS3, LRRK2, SLC25A52, H2BC4, RP11-318A15.7, SUCLG2, RBP7, FAAP100, SLC5A10, GPX8, PACSIN3, SBDSP1, ZNF891, PVRIG, SNX13, AC019097.7, RP11-51F16.8,
RPL39L, ZYG11A, PDCL, SMOC2, HNMT, RPS27AP3, RP3-375P9.2, AC104534.3, RP11-3K24.3, AC007000.10, DONSON, UNGP1, ZUP1, RNF166, VEZT, AP004290.1, RPL13AP7, METTL16, UHRF2, SWAP70, MYOZ3, CTD-2312P21.1, HERC2P3, NBPF10, FGF22,
TUT4, VSTM4, STX17, DCTN4, LATS1, RP11-264F23.1, RP11-805L22.2, MFAP3, ZNF747, PCDH18, POU5F1B, RNF32, JAKMIP3, HYAL1, ZNF442, ERGIC2, SHISA7, ALKBH6, RP11-112J1.1, ARHGAP20, TLE1, LINC01347, ARL14EP, RP11-734J24.1, ACVRL1,
BEND5, RPSAP21, S100G, RPS7P5, CTC-260E6.9, RPL23AP29, AC098828.3, MRPL10, ZZZ3, SUSD5, SMARCAD1, RP11-463H24.1, AOC4P, NSG2, COQ6, RP11-571F15.3, TCEA1P4, RPL6P7, AGFG1, FAM197Y3, SOCS1, RAVER2, NIPBL, MRPS31P5, CLIC1P1,
FAM197Y7, CTD-2528L19.4, ATP1B4, SLC36A3, LRP1B, CYREN, LIG3, PIN4P1, CALHM1, SLITRK5, SEMA5A, CRELD2, RALGAPA1, LDAH, RPL35AP31, RP11-384K6.6, ZNF608, DPF1, PSMD9, RP11-551L14.7, SPATA31C1, DENND4B, TPTEP1, TM2D3, CTD-2369P2.10

Transcription factor: ZNF649 (zinc finger protein 649)
